long QT syndrome 16
Rattus norvegicus, Alliance of Genome Resources disease annotations

A long QT syndrome characterized by perinatal onset of markedly prolonged corrected QT (QTc) interval, 2:1 atrioventricular (AV) block, and bradycardia or ventricular tachycardia (torsades de pointes) that has material basis in heterozygous mutation in the CALM3 gene on chromosome 19q13.32. Syncope, cardiac arrest, and sudden death are common.

Identifier: DOID:0070533
Synonyms: CALM3-RELATED CONDITION; LQT16
Parent terms: is a autosomal dominant disease; is a catecholaminergic polymorphic ventricular tachycardia; is a long QT syndrome
Evidence codes: IEA electronic annotation

Associated genes (1):
- Calm3 (calmodulin 3): implicated via orthology, IEA based on CALM3 (Hsa)
